# RGS9BP

Organism: Homo sapiens
Source: Harmonizome dataset Pathway Commons Protein-Protein Interactions
Set type: interacting protein
Association: protein-protein associations from low-throughput or high-throughput protein-protein interaction data
Measurement: association by data aggregation

regulator of G protein signaling 9 binding protein. The protein encoded by this gene functions as a regulator of G protein-coupled receptor signaling in phototransduction. Studies in bovine and mouse show that this gene is expressed only in the retina, and is localized in the rod outer segment membranes. This protein is associated with a heterotetrameric complex, specifically interacting with the regulator of G-protein signaling 9, and appears to function as the membrane anchor for the other largely soluble interacting partners. Mutations in this gene are associated with prolonged electroretinal response suppression (PERRS), also known as bradyopsia. [provided by RefSeq, Mar 2010] (NCBI Entrez Gene Database, 388531)

Genes (11):
- GNAT1 (G protein subunit alpha transducin 1)
- GNAT2 (G protein subunit alpha transducin 2)
- MLST8 (MTOR associated protein MLST8)
- PDE6A (phosphodiesterase 6A)
- PDE6B (phosphodiesterase 6B)
- PDE6C (phosphodiesterase 6C)
- PDE6G (phosphodiesterase 6G)
- PDE6H (phosphodiesterase 6H)
- PRKCA (protein kinase C alpha)
- PRKCQ (protein kinase C theta)
- RGS9 (regulator of G protein signaling 9)

Link: http://www.ncbi.nlm.nih.gov/gene/388531
